interleukin-18-mediated signaling pathway
Homo sapiens, Gene Ontology annotations

The series of molecular signals initiated by interleukin-18 binding to its receptor on the surface of a target cell, and ending with the regulation of a downstream cellular process, e.g. transcription.

Identifier: GO:0035655
Synonyms: interleukin-18-mediated signalling pathway
Parent terms: is a cytokine-mediated signaling pathway; part of cellular response to interleukin-18
Aspect: biological process
Evidence codes: IBA biological aspect of ancestor; IDA direct assay; IEA electronic annotation; IMP mutant phenotype

Genes annotated directly (6):
- AKT1 (AKT serine/threonine kinase 1): involved in, IDA (causally upstream of positive regulation of smooth muscle cell proliferation; occurs in saphenous vein) PMID:21321938
- IL18 (interleukin 18): involved in, IDA PMID:14528293; IDA (causally upstream of positive regulation of smooth muscle cell proliferation; occurs in saphenous vein) PMID:21321938; IDA PMID:25500532; IDA PMID:37993714
- IL18R1 (interleukin 18 receptor 1): involved in, IDA PMID:25500532; IBA
- IL18RAP (interleukin 18 receptor accessory protein): involved in, IDA PMID:25500532; IBA; IEA
- PDGFB (platelet derived growth factor subunit B): involved in, IDA (causally upstream of positive regulation of smooth muscle cell proliferation; occurs in saphenous vein) PMID:21321938
- PIK3R1 (phosphoinositide-3-kinase regulatory subunit 1): involved in, IMP (occurs in saphenous vein; causally upstream of positive regulation of smooth muscle cell proliferation) PMID:21321938

Complexes and other annotated entities (1):
- Interleukin-18 receptor-ligand complex: involved in, IEA
